# WP_HIPPO_MERLIN_SIGNALING_DYSREGULATION

Organism: Homo sapiens
Source: MSigDB 2026.2.Hs, WikiPathways

Hippo Merlin signaling dysregulation

Members (121):
FGFR1, CDH1, TEAD2, NGFR, ITGA4, CDH3, LIN28B, ITGAX, ITGB3, MET, ITGB4, ITGA7, PDGFRA, PRKAR1B, EPHA2, CTNNB1, IGF1R, PTK2, ITGAE, PPP1R12A, FGFR4, ITGB7, ITGA9, WWTR1, PDGFRB,
CDH9, CD44, ITGA10, PAK5, CDH20, ITGA2, TEAD1, PAK4, ITGAD, TEAD3, KDR, CDH5, STK3, EGFR, MST1, FLT1, AMOT, PRKAR2B, ITGA3, PRKAR2A, DDB1, CUL4A, CDH2, AJUBA, NTRK1,
CDH15, PRKACA, LATS2, ITGA2B, CDH18, CDH24, PRKAR1A, FOXM1, CDH7, PAK2, ITGA8, MYC, ITGB1, CCN2, PPP1CB, PPP1R14A, ITGA11, CCND1, CDH10, BUB1B-PAK6, ITGA1, CXCL10, CDH19, CDH17, HRAS,
PPP1CA, KIT, CSF1R, CDH4, CTNNA1, ITGB8, DCAF1, ITGB2, RBX1, VGLL4, CDH13, PAK1, ITGAV, CDH12, LATS1, FLT3, FGFR2, TEK, PRKACG, CDH22, ITGB6, INSR, ITGAL, PAK3, FLT4,
FGFR3, CDH6, ITGAM, NF2, CDH11, KRAS, PAK6, PRKACB, CDH16, MIR98, ITGB5, YAP1, SAV1, PLCB4, CDH8, PPP1CC, ITGA6, ITGA5, NRAS, NTRK2, TEAD4

Exact source: WP4541
